heat shock protein binding
Drosophila melanogaster, Gene Ontology annotations

Binding to a heat shock protein, a protein synthesized or activated in response to heat shock.

Identifier: GO:0031072
Parent terms: is a protein binding
Child terms with annotated genes: Hsp70 protein binding (18); Hsp90 protein binding (10)
Aspect: molecular function
Evidence codes: IBA biological aspect of ancestor; IEA electronic annotation; IPI physical interaction; ISS sequence or structural similarity

Genes annotated directly (5):
- HIP (Hsc/Hsp70-interacting protein): enables, ISS
- HIP-R (Hsc/Hsp70-interacting protein related): enables, ISS
- lwr (lesswright): enables, IPI with Hsp23 PMID:9514881; IPI with FB:FBgn0289994 PMID:9514881
- stv (starvin): enables, IPI with Hsp67Bc PMID:20858900
- Tpr2 (Tetratricopeptide repeat protein 2): enables, ISS

Genes annotated directly: enables, IBA (16):
Cdc37 CG6693 CG7182 Hsc70-1 Hsc70-2 Hsc70-3 Hsc70-4 Hsc70-5 Hsp68 Hsp70Aa Hsp70Ab Hsp70Ba Hsp70Bb Hsp70Bbb Hsp70Bc Spag1

Genes annotated directly: enables, IEA (4):
CG5504, CG7387, DnaJ-H, Droj2

Further genes annotated to more specific terms (19):
- Dpit47 (DNA polymerase interacting tpr containing protein of 47kD)
- CG12379 (uncharacterized protein)
- STUB1 (STIP1 homology and U-box containing protein 1)
- spag (spaghetti)
- CG3061 (uncharacterized protein)
- Stip1 (Stress induced phosphoprotein 1)
- CG15120 (uncharacterized protein)
- CG13926 (uncharacterized protein)
- shu (shutdown)
- Fic (Fic domain-containing protein)
- Su(var)205 (Suppressor of variegation 205)
- CG8206 (uncharacterized protein)
- CG30075 (uncharacterized protein)
- CG30156 (uncharacterized protein)
- CG10565 (uncharacterized protein)
- mrj (mrj)
- CG17349 (uncharacterized protein)
- p23 (p23)
- unc-45 (uncoordinated 45)
